Organism: Homo sapiens
Source: miEAA, miRTarBase mature

microRNAs (9):
hsa-miR-4495, hsa-miR-218-5p, hsa-miR-3140-3p, hsa-miR-3924, hsa-miR-652-3p, hsa-miR-411-3p, hsa-miR-380-3p, hsa-miR-379-3p, hsa-miR-636

microRNA set: CCDC74B
